Gene set: ISY1
Species: Homo sapiens
Database: Enrichr library BioPlex 2017
Set type: proteins that physically interact with the named protein or belong to its complex
Resource: http://bioplex.hms.harvard.edu/

Genes (29):
- ZC3H18 (zinc finger CCCH-type containing 18)
- PPIE (peptidylprolyl isomerase E)
- SNRPF (small nuclear ribonucleoprotein polypeptide F)
- WDR83 (WD repeat domain 83)
- FBXW11 (F-box and WD repeat domain containing 11)
- PLRG1 (pleiotropic regulator 1)
- YJU2 (YJU2 splicing factor homolog)
- PNN (pinin, desmosome associated protein)
- SYF2 (SYF2 pre-mRNA splicing factor)
- DHX8 (DEAH-box helicase 8)
- DVL3 (dishevelled segment polarity protein 3)
- RALYL (RALY RNA binding protein like)
- NKAPD1 (NKAP domain containing 1)
- SNIP1 (Smad nuclear interacting protein 1)
- ELAVL2 (ELAV like RNA binding protein 2)
- SNRPA1 (small nuclear ribonucleoprotein polypeptide A')
- TRA2A (transformer 2 alpha homolog)
- LUC7L2 (LUC7 like 2, pre-mRNA splicing factor)
- SNRPE (small nuclear ribonucleoprotein polypeptide E)
- USB1 (U6 snRNA biogenesis phosphodiesterase 1)
- KIAA1143 (KIAA1143)
- PRPF19 (pre-mRNA processing factor 19)
- SNRPG (small nuclear ribonucleoprotein polypeptide G)
- TSSC4 (tumor suppressing subtransferable candidate 4)
- SNRPN (small nuclear ribonucleoprotein polypeptide N)
- ILF2 (interleukin enhancer binding factor 2)
- SNRNP40 (small nuclear ribonucleoprotein U5 subunit 40)
- WSB2 (WD repeat and SOCS box containing 2)
- CD44 (CD44 molecule (IN blood group))
